cav13
Homo sapiens, Harmonizome dataset GeneRIF Biological Term Annotations

Set type: biological term
Association: gene-biological term associations from literature-supported statements describing functions of genes
Measurement: association by literature curation

Genes (10):
- CACNA1C (calcium voltage-gated channel subunit alpha1 C)
- CACNA1D (calcium voltage-gated channel subunit alpha1 D)
- CALR (calreticulin)
- KCNN2 (potassium calcium-activated channel subfamily N member 2)
- NCS1 (neuronal calcium sensor 1)
- OTOF (otoferlin)
- RIMS2 (regulating synaptic membrane exocytosis 2)
- RRAD (RRAD, Ras related glycolysis inhibitor and calcium channel regulator)
- SNAP25 (synaptosome associated protein 25)
- STX1A (syntaxin 1A)
